Gene set: KMS-11
Species: Homo sapiens
Database: Harmonizome dataset Klijn et al., Nat. Biotechnol., 2015 Cell Line Gene Expression Profiles
Description: KMS-11 cell line was derived from four patients with multiple myeloma. These cells represent a later stage of B-cell differentiation, and shows characteristics of plasma cells by secreting surface kappa chain immunoglobulins. (Experimental Factor Ontology, EFO_0005694)
Set type: cell line
Association: gene-cell line associations by differential expression of gene across cell lines
Measurement: gene expression by RNA-seq

High expression (1457):
JMY, MT-TM, RASSF4, NEMP1, FGFR3, PPP1R12A, RAB28, SHBG, NAA60, IQGAP2, LOC100505870, ELK4, NBPF10, MBNL1, VPS13A-AS1, CUL1, ATR, CNDP2, RASSF5, PCBP2, SUZ12, CABLES1, UBR5, POMT1, SMARCC2,
TENT4B, TUT4, ZBTB39, ZNF767P, PTGES3, NMRK1, YY1AP1, ARHGEF25, XPOT, PDE3B, BAZ2A, FAM171A1, RIF1, ARHGAP10, NBPF15, ANK3, ZNF267, TBK1, ABCB10, CHRNA5, TCN2, TAF4B, MT-ND4L, GPBP1, POC5,
INTS12, ITGB7, ELMO2, VPS13A, NKD2, BMI1, ITM2C, ANKRD23, SNORD59A, ETV3, INAFM2, SNORD59B, NR3C1, GYG1, AAAS, RFX5, POGZ, FAS, ESPL1, ZSCAN32, ZGRF1, COMMD3-BMI1, USP21, BIRC6, VPS13B,
MT-TQ, RSKR, AGBL3, CHST15, CDK14, SMC4, DAP3, DERL3, DTX3, DNAJC14, PSMB4, PARD6G-AS1, CRIP1, MIR555, DCAF8, SLIT1, NUFIP2, RNF19A, CLK2, PBX3, KLHL12, NOAZFP, MIR4743, AFF1, ATP9B,
GATAD2B, TRRAP, SRSF2, IL6ST, ZC3H12B, CLIC2, ARID5A, ATXN7L2, PRKD3, ADAR, WASHC1, SCARNA22, UBE2Q1, RUNX2, LOC728743, CREG1, GON4L, NBPF11, ANKRD27, EDEM3, ZP3, TSACC, PIGN, TOPBP1, CTSO,
ARL5A, LOC100505620, FAM47E-STBD1, ANKRD12, FIRRM, SP1, SRPK2, POLQ, HELB, WHRN, S100PBP, MT-TI, CTDSP2, LRIG3, LOC646762, ZC3H11A, ZDBF2, PEX19, PHKA1, STBD1, DGKH, PKP4, PRRC2C, PPM1L, LOC100287049,
CARNMT1, MIR3176, COMMD3, ATP11C, ORC1, GPHRA, TYW1B, EZH1, ETV3L, WNK1, TIMELESS, CYB561D1, HIVEP1, LOC730101, BCL9, LINC03124, KCNQ1OT1, PIAS2, DEPTOR, VRK3, UBQLN4, GFM2, INE1, ATF7, PI4KB,
NOTCH2NLA, CCNI2, MXI1, ATP5MC2, SMARCA2, INTS8, SLC25A53, CDV3, STAU2, MTRR, SNORA5B, NBPF12, CHD1L, DIPK2A, SDAD1, LOC400927, FOXO3, MIR548D1, ZBED6, NACA, SEMA4D, LOC100507460, CORO7, SSBP2, ARHGAP30,
POLR3C, CORO7-PAM16, MIR548AA1, SETDB1, PRPF40A, RTTN, CNPY2, KDM3A, PSMD4, SCAMP3, ASH1L, CS, SLC35D1, AUTS2, PBXIP1, EXOC8, MIR3153, RBM12B-AS1, JADE1, SNORD20, RPRD2, LOC100652999, LOC100507564, ZNF862, CASP8,
ESYT1, CCDC59, NECAB3, ASH1L-AS1, ASB16, PAN2, WASH3P, INTS6L, BDP1, KICS2, NUP107, SNORD58A, ALG1L2, ZNF407, IRF2, DYRK2, SPATA9, WWC3, USP7, MAN1C1, HNRNPA1, TRAPPC11, ZNF740, ASPM, ZNF174,
TOMM40L, ZNF37BP, SNORA81, SPATC1L, TRAPPC8, EEF2KMT, MBNL1-AS1, HIKESHI, PARGP1, CILK1, ORMDL3, ONECUT2, PINX1, USF1, TMEM198B, ZNF189, SCLT1, MIR1248, OCLM, NUP205, LOC100132731, NUF2, STARD9, PTEN, CDK18,
CEP350, ZFC3H1, UBAP2L, TDRKH, TRMT61B, CHIC1, GARNL3, XPO6, PAXBP1, GPATCH4, RAB21, TADA1, RGL1, GSDMB, CARMIL2, IKBKE, PIP5KL1, CNOT6L, FAM86HP, SLC26A10P, PAQR6, YTHDC1, RBM33, NR1I3, CPSF6,
LOC339666, UHMK1, PPP4R1L, MEX3C, MCM3AP-AS1, B4GALT3, NSD2, GALM, TIMM21, BCOR, ORAI2, RORA, ARID3B, RBM12B, NPL, BCAT2, SNORA17A, MTND2P28, C1GALT1, STAT2, TEX14, WDR27, CSAD, PPAT, SREK1,
MT-TL1, CHD7, PRDM1, ARNT, NBPF8, SLC2A8, PLK4, MIR3916, KLF13, MIR4258, BMAL1, GABPB2, BFSP2, PPP1R21, PRCC, PA2G4, G3BP2, HROB, DNMT3B, DEPP1, DGKE, WDR7, XRCC2, SCYL3, SBDSP1,
SNORD73A, ATP5F1B, POLR3E, KIF21A, PSMA5, MED23, MAN2A1, REPIN1, MAP3K12, BTG2, PPOX, HAX1, PIM2, ZMIZ2, CENPE, NOM1, MIB1, LRIG1, RAPGEF1, KHDC4, PTGR3, NAP1L4, RASA4B, B4GALNT1, TSC22D3,
ATF6, CC2D1B, IKBKE-AS1, DENND4B, PLAG1, AGK, ME2, MIR3658, CRTC2, TMX3, FBXO41, RNF32, CDIP1, MSL2, HDGF, WAC, RASA4, PFKM, MINPP1, MBD1, CCT3, ZNF687, LRP8, NLRP9, ZBTB38,
MSI2, POLG2, ZNF236, SLC9B1, RGS9BP, SLC25A12, LOC642846, MIR4517, RIMS3, RNASEL, HEATR5B, ADNP2, PRR13, LEMD3, FAM117A, ARID2, MALT1, DEDD, MBD2, ELF2, MIAT, DDX12P, DPY19L2P3, SNORD27, UBE2Q2P1,
SLC26A5, ZNF217, SNORD2, POGK, CFAP53, SARNP, RCOR3, NFIL3, KATNAL2, TRIM14, FKBP5, RBBP6, TARS2, BUB1, LRTM3, TRAF3IP3, CTIF, GEMIN8, VIRMA, SNORD28, LINC00630, ZNF212, TCERG1, PMVK, CCNT1,
NLGN3, ZNF800, MIER1, USP34, MEF2D, NEK1, ANKAR, PPP1R3B, ZNF783, PFDN5, TPST2, HOMER1, TBC1D3, ARHGAP19-SLIT1, GGT1, CEP68, AP1AR, MGAT3, ANKRD39, POLR1HASP, PLEKHH3, SON, AGER, RAB5B, SYNGR2,
PITPNC1, NAAA, PAXIP1, DST, PIK3R4, CHSY1, TRAPPC10, LINC01000, ZNF182, PPWD1, SLC61A1, SNORA17B, GSPT1, SNORD62B, ZDHHC17, PLA2G15, NBPF14, SOS1-IT1, SNORA24, CHD1, ATP2C1, EML4, CFAP97, LDLRAP1, SNORD78,
ZNF484, SLC25A20, ZNF609, LOC100133331, RNGTT, NPIPB5, SLC25A36, SLF1, DNAH6, CBX5, SNORA9, SNORD42B, PALS2, MYG1, AMPD1, CHMP7, ZNF263, ATAD5, SKIC3, BRAF, NKRF, R3HDM2, CCDC74A, NPFF, BLTP1,
MIR1279, SCML2, LOC100129104, FMNL1, LIMD1-AS1, RNF115, SEC11C, SPDYA, NFKB2, HDHD2, ZNF200, STAT6, RAVER2, STRIP1, BUB1B, CNOT9, METTL14, TBC1D15, FLAD1, ZNF780A, KIF14, HYKK, TMOD4, RNF122, TCF4,
KCNAB2, CYTH1, EXOC1, MTHFD2L, HMGN5, THUMPD2, LPIN1, LY75-CD302, KMT2C, MIR25, ADNP, NOL8, MCIDAS, TXNL1, PARP1, TIGD2, SHPRH, IER3IP1, MAFG, KMT2E, FGD3, AMER1, FRYL, EPCIP-AS1, OGA,
SNORD47, SNORD31, XPNPEP1, HEATR3, SAP30, LOC645513, LARP7, GPATCH2, ANP32E, CTAGE7P, ANKRD36, LRFN1, DGAT2, KLHL11, PPP1R2, CENPC, ANKRD36B, LIMD1, CDK6, DNAJB14, LOC645405, UTP3, KTI12, CEP152, TPR,
CCDC88B, GUSBP11, ISG20L2, ADA, HERPUD1, SNORD30, THUMPD1, USP16, COX17, PRPF38A, ANKRD31, MALAT1, VPS54, SNORD14A, MED12, SNORA41, RUFY3, SNORD29, LOC100093631, PAPOLG, CCT6A3P, SNORD75, ATL2, ZNF407-AS1, ZBTB33,
SLC25A44, NEIL3, TRAPPC13, METTL1, DBF4, MCM3AP, KDM8, ZNF638, SOS1, HMGB2, TRIM72, POLK, ANKDD1A, FBXO48, LRRC37A4P, TSPAN33, MYBL2, GNPTAB, ATF2, UPF2, ZNF276, THEMIS2, SEC24B, SNORA56, RWDD4,
HSP90AB2P, NUDT17, THOC2, ZNRF2P2, BBS7, RARA, TSFM, PAXBP1-AS1, CHRNA3, MARCHF1, SEPHS1, SAXO6, MT-CO1, CEP44, KLHL8, SF3B2, SCOC-AS1, C2orf42, LOC100289230, APH1A, ATOSA, BARD1, MAT2A, MTDH, RABIF,
CAMK2G, TNRC6A, ADAM22, MINAR1, SLC10A7, GSPT2, KIF2A, YOD1, AP3M1, LINC00921, PRPF3, SNORD26, ASB16-AS1, TLE3, MSTO1, UTP15, METAP1D, PUS7L, XRN1, NADK, MLLT6, TPST1, ZNF75A, ADD3, LARP4B,
MRPL9, RSBN1L, SNORD5, GOLPH3L, CBLN3, CDK5RAP2, MARS1, SNORD44, CASP3, ST6GALNAC4, SELPLG, CCNL1, CPEB2, FBXL12, VPS72, SNORA65, TMEM168, RHOT1, MBD4, PPP1R2B, POLR3GL, PNPT1, JAK3, WDR75, LOC100129216,
LIME1, AMHR2, SCNM1, PRKAB2, AUH, DENND4A, CHMP4B, WNT5B, C1orf74, TXNDC5, BTN2A2, BLOC1S5-TXNDC5, RGL4, MSL1, NECAP2, CBX7, MT-TY, KIAA1549L, UBA5, ZEB1-AS1, ADORA2A-AS1, SNORA75, MIER3, NDUFV2, DENND2C,
STK17B, TNFAIP8L2-SCNM1, CNOT2, C1orf21, EZH2, SNORD81, POT1, SLC30A5, LINC01347, INTS2, PIP4K2A, HSPBAP1, TIAL1, GLCCI1, PCF11, ECPAS, SNORD76, NPIPB11, TIPARP, RBBP5, SAMD9L, HEMK2, TXNL4A, NPIPB3, DENND1B,
LNPEP, MON2, RESF1, AFMID, DTL, SEPTIN6, COG2, THAP9-AS1, HDAC5, SCARNA15, E2F2, GNL3L, NUP54, ZNF652, TRIM46, AKNA, LINC00265, PEX11B, TP53INP1, THAP12, UCK2, MIRLET7D, SNORD88B, MTREX, MBLAC2,
CCDC88A, ZNF587B, TMC8, RAD51-AS1, METTL25B, IFNAR2, DCLRE1C, SIK1, C2orf92, AKAP9, SNORD87, IL27RA, CEP104, TTC41P, DDX17, TOR3A, ZNF507, CFLAR-AS1, METTL25, ZNF207, CREBZF, INPP4A, DUSP12, OSTF1, MBD6,
CDK11A, HSD17B6, TENT5C, CPAP, FNBP4, PICALM, ARHGAP11B, DCAF6, E2F6, CFAP298, ADORA2A, FLT3LG, CD160, SNORD19B, FAM156A, TENT2, LAT, CISD2, SFI1, PIP5K1A, ZDHHC11B, SS18, LOC100507346, CDKN2C, SMAD2,
MATN2, BMP6, SLC7A6OS, UFC1, ARMC5, SNX27, SKA1, COX6C, ADPGK, PIGM, MT-TC, KAT2A, PIPSL, NFATC2IP, NARF-IT1, STX17, SNORA63, SNORA55, DNM1P35, CDON, HCG27, SNORD18A, PGBD2, NIT1, SLC7A6,
LOC90784, GDF11, SNORA16A, DMTF1, ZBTB21, PDE4D, ANKRD17, SNORD12, RPL32P3, SLC35B4, REST, NAA15, ZSCAN29, AHSA2P, MIR4722, ZC3H15, KRIT1, TSLIG1, TNFRSF1B, OTUD6B, TMEM140, LMAN1, UBE2D3, FBRS, MOB1A,
BPTF, CAND1, HYCC2, SNORA61, ANKRD46, TERT, PMS2P5, ERI1, VPS13C, CALCOCO1, RNF103, API5, SLC38A9, TSEN15, ADD3-AS1, HEXD, TAF3, NFATC2, GTF2I, TIGD4, ASB8, SNORA4, MSTO2P, SELENOT, DNAJC27-AS1,
ABCE1, GGA2, BCL2, ZBTB7B, RBM15, UAP1, ERCC4, TRPM7, EED, PPP4R3B, CERS2, LINC-PINT, SVIP, LINC00933, LTAP1, NUP210, MAP4K1, HIPK3, ATP23, FAM120A2P, KRTCAP2, E2F1, LOC440434, MYC, FDPS,
ARHGAP4, FBXW4P1, DENND11, ARHGEF2, OSBPL8, CLHC1, ZNF786, PDK1, ZBED5, RASA4CP, ARK2N, MIR7-1, DDX31, BLOC1S1, SCARNA27, RNF157, ERCC8, JTB, SLC2A11, LOC256880, KDM5A, CAMK1D, BMP8A, POP1, C18ORF21,
OGT, TNPO3, SNORA18, SNORD54, RUMY4, TAPBPL, COPA, KRABD3, NAPG, CEP128, LOC338667, MT-ATP6, AGAP6, TIFA, ATRX, ANKZF1, PIK3IP1, PLCL2, RPS6KA3, SEPTIN11, SNAPIN, SNORD58C, SNORD22, ACP6, NEAT1,
EFCAB14-AS1, SLC38A5, GMFG, C4orf46, IL23A, CDC42SE2, CAMK2A, DEF6, CYBC1, SNORD14B, FASTKD1, LOC100506458, EIF2B5, DDI2, POLR2B, METAP1, CLDND1, DKFZP586I1420, MIR1254-1, HYCC1, LOC100506473, PRR14, SOD1, TRIM47, RBM44,
CYLD, CAPN10, FAM167A, JMJD1C, NARS1, CD74, SCAPER, PPM1B, GTF3C3, RNF157-AS1, IKZF5, PHC3, LOC100653247, LOC100506486, SAMD12, BRD10, NOMO2, MTHFD2, AMDHD1, ZSCAN20, PTPN4, SLC25A45, MND1, MIR4453HG, MIR4741,
COL4A3, CCDC136, SRRM2, SNORA70, FHIP2A, KLF10, ZXDB, LOC100506472, SUZ12P1, PVRIG, SLC25A46, DHX8, ELF1, GPATCH8, SENP1, MIR647, ZNF107, SCAF4, PSMA4, FANCB, MTPAP, LYSMD3, LOC100128361, SH2B2, ABCC1,
IMPACT, NHLRC4, SNORD4B, BOLA1, CLPTM1L, CDKN1B, ZNF641, GHRLOS, ITGB1BP2, QTRT2, TIMM23B, PPARGC1B, LRRC58, AHCYL2, ENSA, HELZ, SNORD37, LOC285074, WRN, CMPK1, LONRF3, PPM1K, DCTN2, RASGRP3, PUM2,
NFX1, HMBOX1, ARID4B, HNRNPDL, MST1P2, NDUFA5, SMAD7, USP36, SMG7, TUBB1, ABHD18, GCSAM, MIR4315-2, PNPLA7, SNORD79, SMG1P7, RINL, MRPL19, WDR26, OS9, SNORD18C, METTL22, TEDC1, CASP10, CCNI,
LTN1, PRPS2, INIP, BLOC1S1-RDH5, PAIP2, MT-TA, CNBD2, GNRH1, CTDP1, CPEB3, MED26, LOC653739, TNFRSF10A-DT, ERICH1, BTF3L4, PAK2, TOP2A, DNAJC1, MTMR10, TMEM254-AS1, GPATCH11, LINC01126, YTHDC2, CNOT4, SMAD4,
ZNF75D, USP15, CDK4, ITIH4, MECR, RHEBL1, ASIP, EEF1AKMT3, HELQ, CCNB3, PTP4A3, PHLPP1, CREBBP, KIF21B, ZNF101, RELCH, ISCU, MORC2, SSU72, FAM87B, STAG2, BCL2L11, PTCD3, BACH2, PHKG1,
MMP19, RPL41, ATG4A, HOOK1, TTC21A, AMPD2, RMI2, PAXIP1-AS2, WNT10B, SCARNA16, PATL2, ELL, RABGAP1L, MIR641, BMF, BTAF1, TRMT10B, STAG1, TMCC2, CXXC1, PDS5B, FAM217B, CYP27B1, RBBP8, PMS2P3,
SLC25A23, PPP1R15B, CDYL, PIAS3, SMA4, POU2F1, LOC100130691, MED13, LOC100505951, DUSP22, MIR186, SAMHD1, INSR, TRAF5, SMG5, RUSC1-AS1, HSPA14, MTURN, RAB3GAP2, ARHGEF9, ABCA1, HPS3, MMP11, NFKB1, MT-TH,
SNORD125, CDK2, UBE2E3, LARP4, FLJ38717, PALB2, PLEKHM3, USP38, SNORA52, SNORA71B, LOC100507557, ZNF142, SMG1P1, SNORA72, SPAG5, TFIP11, JAZF1, SNORD80, MIR4742, GRSF1, ARPC5, NPIPA2, NFE2L3, OAZ3, SF3B1,
SNORD51, PFDN2, ZNF275, VPS9D1-AS1, TUBB4A, CDNF, PIEZO1, STK26, TCAF2, TOP1P1, SPRYD4, MFNG, FANCA, SEC24B-AS1, TAS2R19, PTCH1, LUC7L2, GALNT18, MAP3K14-AS1, INTS7, LOC220729, BTN3A1, LOC100129148, SMAP2, SUB1,
LINC00539, TARDBP, LOC100288637, MAD2L1, ADAT2, WDR36, MIR3064, FOXN2, TBCK, PHF12, VPS45, LOC100131564, LOC100506124, SMARCAD1, STAG3L3, PSMD6-AS2, MCL1, ATP5F1A, SNORD32A, CDKN2AIP, CCDC39, CAMTA1, MIR3653, ARAF, SNX29,
CFAP410, RIC1, C1D, CFLAR, KIAA1586, SNORA71A, FASTKD3, TMOD1, MCMBP, ABHD3, SEC14L1P1, SNORD18B, PPHLN1, EFCAB13, LOC100510710, SNORD94, SNORD88C, FBXO16, RMND5A, TMEM161B, IFNAR1, MASTL, SPCS3, GHRL, ROCK1,
DIPK1B, IKZF4, RPS6KB1, TRIM59, CYREN, FP6628, AURKAP1, N4BP1, PLEKHM1P1, TEPSIN, PYCR2, TMEM209, ELP2, HNRNPH3, ZNF281, LINC00235, LOC100507053, RAB36, NHLH1, RAP1GDS1, EMSY, METTL26, ARL6IP6, MIR17HG, THAP9,
SNORD33, POLI, MLH3, SLC35E2B, PYGO2, LMBR1, RAPGEF6, CYP3A7, POLR1F, PELI1, ASTE1, ZNF692, TUT7, ZNF391, RMC1, ZNF341, FAM24B-CUZD1, SOWAHD, U2SURP, CCDC78, ZNF33A, STAG3L2, NAIP, LOC100507670, DNHD1,
SLC9B2, LOC100506844, LINC00115, SNRNP27, SLC25A25-AS1, CCDC191, MTX3, VPS4B, LOC100506127, SMUG1, FNDC8, BMS1P4, GSTCD, NAF1, NPHP4, KCNQ1, SEPTIN7P2, ZKSCAN8, CATSPERE, PRORSD1P, TSPAN31, AASDH, BLMH, GORAB, RAP1B,
SNX32, EBLN2, SNORD36C, SH2D3C, EOLA1, HDAC7, RRP1B, CELSR2, COPZ1, TNFAIP3, SNX25, RPN2, EIF4E, GOLGA6L5P, STK4, FLACC1, PLEKHG4B, PPIP5K2, MYO5A, PDCD5, TNRC6C, SNORA5A, CADPS2, GEN1, YEATS4,
GK5, CLUHP3, IMPDH1, IL15RA, LGMN, TIA1, RAC3, TMEM74B, FBXO38, ITGB3BP, PRUNE1, ZNF516, MAP3K7CL, LY6G5B, BHLHE41, WIPF1, MGAT5, MIR5047, BOLA3, MIR4712, TOP1, MISFA, SETD6, TMEM232, DRP2,
MIR4292, PHF10, MYBPC2, ABCA17P, BACH1, PAICS, CSPP1

Low expression (165):
GABARAP, GPS2, TNFSF12-TNFSF13, ELP5, FOS, HBEGF, TXNDC17, PRKCZ, DCTN4, RPS2, LOC100130027, DGKQ, ZNF707, LINC00324, CSKMT, FAAP20, ZNF497, SMIM14, TNFSF13, FAM53A, MRPL41, ZNF77, UQCRC1, CACFD1, CTSW,
MROH7-TTC4, MTMR9LP, TTC4, LOC100287808, ETFB, MRFAP1, SKI, PFN1, ZNF517, SENP3-EIF4A1, LINC01465, SLC26A1, FAM161B, ALDH4A1, PAFAH1B2, CTDNEP1, ERCC6L, ST7L, SERPINB6, CDKN1A, DVL2, TTC38, ITPRIPL2, CLIP2, ZNF431,
LOC100130547, CORO1B, FXR2, RNF167, TSEN34, OSBPL10, PEX11G, SLC25A11, RNF208, MIR4737, SPPL3, KIAA0753, ZFPM1, TTC19, GNA11, MPDU1, CYB5D1, TRIM16, COQ6, NEK8, PGM3, EIF4A1, ZSWIM7, LETM1, RAP1GAP2,
PSMD9, LOC100653137, SLC2A6, NMRAL1, CHCHD5, LOC100507547, SPAG7, CASZ1, PPP1R26-AS1, FGF11, ZNF266, GADD45GIP1, C17orf107, ZNF205-AS1, PPDPF, ZBED8L, LMF1, LOC100507546, MED31, LRRC73, CTPS2, ACCS, UFSP1, UBAC2, ZNF708,
EIF5A, SPACA6, SYNJ2BP-COX16, VPS37C, CDH23, LOC100507520, NPDC1, NAT14, ACOT11, MATK, STK32C, PARS2, PSMB5, PAIP1, ARF4, MTCH1, LAPTM4A, MTMR2, EGR1, SH3GL1, ZBED11, NRL, PGLS, LOC148709, PIGV,
SMIM3, SLC66A1, SENP3, PHF23, SCO1, COTL1, FAM234A, RAET1E-AS1, VGF, ZBTB47, TAF1A-AS1, ARVCF, DLG4, PLEKHG3, FNTB, MIDN, HSD17B1, IFTAP, TADA3, C11ORF48, TRMT61A, LOC100288181, METRN, UBTD2, MYO1E,
FKBP2, MBOAT7, CYSRT1, CRK, CC2D2A, BCL6, BAIAP2-DT, SH2D5, MIR4653, FAM151A, AFAP1, TRAPPC5, POMT2, DYNLT1, BRK1
